PD084225
Homo sapiens, Probes & Drugs

Targets (6):
- CYP1A2 (cytochrome P450 family 1 subfamily A member 2): biochemical pActivity 5.0
- CYP2C9 (cytochrome P450 family 2 subfamily C member 9): biochemical pActivity 6.05
- CYP2D6 (cytochrome P450 family 2 subfamily D member 6 (gene/pseudogene)): biochemical pActivity 5.0
- CYP2C19 (cytochrome P450 family 2 subfamily C member 19): biochemical pActivity 6.36
- PLK4 (polo like kinase 4): biochemical pActivity 8.85
- CYP3A4 (cytochrome P450 family 3 subfamily A member 4): biochemical pActivity 6.1
